# iron ion transmembrane transporter activity

Organism: Homo sapiens
Source: miEAA, miRPathDB GO Molecular function mature

microRNAs (1):
hsa-miR-9-5p
